# DNAJ (HSP40) heat shock proteins (DNAJ)

Organism: Homo sapiens
Source: HGNC gene groups

In molecular biology, chaperone DnaJ, also known as Hsp40 (heat shock protein 40 kD), is a molecular chaperone protein. It is expressed in a wide variety of organisms from bacteria to humans.

Members (49):
DNAJC12, DNAJC1, DNAJC4, DNAJC3, DNAJB12, DNAJC24, DNAJC14, DNAJC18, DNAJA4, DNAJC11, DNAJC30, DNAJB1, DNAJC15, DNAJB7, DNAJC13, DNAJB4, DNAJB6, DNAJC5G, DNAJA2, DNAJB8, DNAJB2, DNAJC28, DNAJB14, DNAJC19, DNAJC2,
DNAJC8, DNAJC21, DNAJC17, DNAJC27, DNAJC22, DNAJC10, DNAJC9, DNAJB13, DNAJC7, DNAJB3P, SACS, GAK, DNAJB5, DNAJA3, DNAJC16, DNAJB9, SEC63, HSCB, DNAJA1, DNAJB11, DNAJC5, DNAJC6, DNAJC5B, DNAJC25

Identifier: HGNC group 584
Parent terms: subgroup of Heat shock proteins
